Phenotype: size of nucleolus: increased
Species: Saccharomyces cerevisiae S288C
Database: Saccharomyces Genome Database phenotype annotations
Description: The size of the nucleolus.
Child terms with annotated genes: size of nucleolus: increased (hydrogen peroxide) (1); size of nucleolus: increased (sirolimus) (1)

Genes whose perturbation gives this phenotype (143):
- ABF1 (DNA-binding protein ABF1): conditional, systematic mutation set, elevated temperature (37°C) PMID:23962978
- ACT1 (actin): conditional, systematic mutation set, elevated temperature (37°C) PMID:23962978
- ALB1 (Alb1p): null, classical genetics, nucleolar enlargement PMID:32973112
- APC11 (anaphase promoting complex subunit 11): conditional, systematic mutation set, elevated temperature (37°C) PMID:23962978
- ARC1 (Arc1p): null, systematic mutation set PMID:23962978
- ARP3 (actin-related protein 3): null, systematic mutation set, elevated temperature (37°C), high confidence candidate PMID:23962978
- ARP7 (Arp7p): conditional, systematic mutation set, elevated temperature (37°C) PMID:23962978
- ASK1 (Ask1p): null, systematic mutation set, elevated temperature (37°C), high confidence candidate PMID:23962978
- BBP1 (Bbp1p): conditional, systematic mutation set, elevated temperature (37°C) PMID:23962978
- BRE1 (E3 ubiquitin-protein ligase BRE1): null, systematic mutation set PMID:23962978
- BRL1 (Brl1p): conditional, systematic mutation set, elevated temperature (37°C) PMID:23962978
- BRN1 (condensin subunit BRN1): conditional, systematic mutation set, elevated temperature (37°C), high confidence candidate PMID:23962978
- CAB5 (putative dephospho-CoA kinase): conditional, systematic mutation set, elevated temperature (37°C) PMID:23962978
- CAJ1 (Caj1p): null, systematic mutation set PMID:23962978
- CAK1 (cyclin-dependent protein kinase-activating kinase CAK1): conditional, systematic mutation set, elevated temperature (37°C) PMID:23962978
- CBF2 (Cbf2p): conditional, systematic mutation set, elevated temperature (37°C), high confidence candidate PMID:23962978
- CDC20 (ubiquitin-protein transferase activating protein CDC20): conditional, systematic mutation set, elevated temperature (37°C), high confidence candidate PMID:23962978
- CDC24 (Rho family guanine nucleotide exchange factor CDC24): conditional, systematic mutation set, elevated temperature (37°C), high confidence candidate PMID:23962978
- CDC27 (anaphase promoting complex subunit CDC27): conditional, systematic mutation set, elevated temperature (37°C) PMID:23962978
- CDC28 (cyclin-dependent serine/threonine-protein kinase CDC28): conditional, systematic mutation set, elevated temperature (37°C), high confidence candidate PMID:23962978
- CDC31 (centrin): conditional, systematic mutation set, elevated temperature (37°C) PMID:23962978
- CDC39 (CCR4-NOT core subunit CDC39): conditional, systematic mutation set, elevated temperature (37°C) PMID:23962978
- CDC4 (SCF ubiquitin ligase complex subunit CDC4): conditional, systematic mutation set, elevated temperature (37°C), high confidence candidate PMID:23962978
- CDC42 (Rho family GTPase CDC42): conditional, systematic mutation set, elevated temperature (37°C) PMID:23962978
- CDC7 (serine/threonine protein kinase CDC7): conditional, systematic mutation set, elevated temperature (37°C), high confidence candidate PMID:23962978
- CDC9 (DNA ligase (ATP) CDC9): conditional, systematic mutation set, elevated temperature (37°C) PMID:23962978
- CEP3 (Cep3p): conditional, systematic mutation set, elevated temperature (37°C) PMID:23962978
- CIN8 (kinesin motor protein CIN8): null, systematic mutation set PMID:23962978; null, classical genetics, significant increase in nucleolar volume and surface area; assayed in strains containing tagged nucl PMID:37994551
- CKA2 (casein kinase 2 catalytic subunit CKA2): null, systematic mutation set PMID:23962978
- CKS1 (cyclin-dependent protein kinase regulatory subunit CKS1): conditional, systematic mutation set, elevated temperature (37°C), high confidence candidate PMID:23962978
- CMD1 (calmodulin): conditional, systematic mutation set, elevated temperature (37°C) PMID:23962978
- CSM1 (Csm1p): null, classical genetics, nucleolar enlargement PMID:32973112
- CTF4 (chromatin-binding protein CTF4): null, systematic mutation set PMID:23962978
- DAD2 (Dad2p): conditional, systematic mutation set, elevated temperature (37°C) PMID:23962978
- DAM1 (Dam1p): conditional, systematic mutation set, elevated temperature (37°C), high confidence candidate PMID:23962978
- DBF2 (serine/threonine-protein kinase DBF2): null, systematic mutation set PMID:23962978
- DBF4 (protein serine/threonine kinase activating protein DBF4): conditional, systematic mutation set, elevated temperature (37°C), high confidence candidate PMID:23962978
- DBP5 (ATP-dependent RNA helicase DBP5): conditional, systematic mutation set, elevated temperature (37°C), high confidence candidate PMID:23962978
- DCC1 (Dcc1p): null, systematic mutation set PMID:23962978
- DCP2 (decapping enzyme complex catalytic subunit): conditional, systematic mutation set, elevated temperature (37°C) PMID:23962978
- DUO1 (Duo1p): null, systematic mutation set, elevated temperature (37°C), high confidence candidate PMID:23962978
- EAP1 (Eap1p): null, systematic mutation set PMID:23962978
- ECM1 (Ecm1p): null, classical genetics, nucleolar enlargement PMID:32973112
- ECM33 (Ecm33p): null, systematic mutation set PMID:23962978
- ECM8 (Ecm8p): null, systematic mutation set PMID:23962978
- EFM1 (protein-lysine N-methyltransferase): null, systematic mutation set PMID:23962978
- EOS1 (Eos1p): null, systematic mutation set PMID:23962978
- FAB1 (1-phosphatidylinositol-3-phosphate 5-kinase): null, systematic mutation set PMID:23962978
- GDE1 (glycerophosphocholine phosphodiesterase): null, systematic mutation set PMID:23962978
- HIR1 (Hir1p): null, systematic mutation set PMID:23962978
- HIR2 (Hir2p): null, systematic mutation set PMID:23962978
- HTC1 (Htc1p): null, systematic mutation set PMID:23962978
- INO4 (Ino4p): null, systematic mutation set PMID:23962978
- IPL1 (aurora kinase): conditional, systematic mutation set, elevated temperature (37°C) PMID:23962978
- ISC1 (inositol phosphosphingolipid phospholipase): null, systematic mutation set PMID:23962978
- KAP114 (karyopherin KAP114): null, systematic mutation set PMID:23962978
- KAR3 (Kar3p): null, classical genetics, significant increase in nucleolar volume and surface area; assayed in strains containing tagged nucl PMID:37994551
- KEX2 (kexin KEX2): null, systematic mutation set PMID:23962978
- LAS17 (actin-binding protein LAS17): conditional, systematic mutation set, elevated temperature (37°C) PMID:23962978
- LGE1 (Lge1p): null, systematic mutation set PMID:23962978
- LST8 (TOR complex subunit LST8): null, systematic mutation set, elevated temperature (37°C), high confidence candidate PMID:23962978
- MCM10 (Mcm10p): conditional, systematic mutation set, elevated temperature (37°C) PMID:23962978
- MEP1 (ammonium permease MEP1): null, systematic mutation set PMID:23962978
- MMM1 (ERMES complex subunit MMM1): null, systematic mutation set PMID:23962978
- MMS22 (Mms22p): null, systematic mutation set PMID:23962978
- MNN10 (alpha-1,6-mannosyltransferase): null, systematic mutation set PMID:23962978
- MPS1 (serine/threonine/tyrosine protein kinase MPS1): conditional, systematic mutation set, elevated temperature (37°C), high confidence candidate PMID:23962978
- MPS2 (Mps2p): conditional, systematic mutation set, elevated temperature (37°C) PMID:23962978
- MPS3 (Mps3p): conditional, systematic mutation set, elevated temperature (37°C) PMID:23962978
- MRT4 (ribosome assembly factor MRT4): null, classical genetics, nucleolar enlargement PMID:32973112
- NDC80 (kinetochore-associated Ndc80 complex subunit NDC80): conditional, systematic mutation set, elevated temperature (37°C) PMID:23962978
- NMD2 (Nmd2p): null, systematic mutation set PMID:23962978
- NSE1 (Smc5-Smc6 complex subunit NSE1): conditional, systematic mutation set, elevated temperature (37°C) PMID:23962978
- NSE4 (Smc5-Smc6 complex subunit NSE4): conditional, systematic mutation set, elevated temperature (37°C) PMID:23962978
- NUF2 (kinetochore-associated Ndc80 complex subunit NUF2): conditional, systematic mutation set, elevated temperature (37°C) PMID:23962978
- NUP57 (FG-nucleoporin NUP57): conditional, systematic mutation set, elevated temperature (37°C) PMID:23962978
- NUR1 (Nur1p): null, classical genetics, increased nucleolar volume relative to wt PMID:32973112
- OKP1 (Okp1p): conditional, systematic mutation set, elevated temperature (37°C), high confidence candidate PMID:23962978
- PDE2 (3',5'-cyclic-nucleotide phosphodiesterase PDE2): null, systematic mutation set PMID:23962978
- PIH1 (Pih1p): null, systematic mutation set PMID:23962978
- PKC1 (protein kinase C): conditional, systematic mutation set, elevated temperature (37°C), high confidence candidate PMID:23962978
- PML39 (Pml39p): null, classical genetics, nucleolar enlargement PMID:32973112
- POC4 (Poc4p): null, systematic mutation set PMID:23962978
- POL1 (DNA-directed DNA polymerase alpha catalytic subunit POL1): null, systematic mutation set, elevated temperature (37°C), high confidence candidate PMID:23962978
- PRP45 (mRNA splicing protein PRP45): conditional, classical genetics, elevated temperature (37°C), significant increase in nucleolar volume and surface area at the restrictive temperature; assayed in PMID:37994551
- PRP6 (U4/U6-U5 snRNP complex subunit PRP6): conditional, systematic mutation set, elevated temperature (37°C) PMID:23962978
- PSE1 (importin PSE1): conditional, systematic mutation set, elevated temperature (37°C) PMID:23962978
- RAD3 (TFIIH/NER complex ATP-dependent 5'-3' DNA helicase subunit RAD3): conditional, systematic mutation set, elevated temperature (37°C) PMID:23962978
- RAP1 (DNA-binding transcription factor RAP1): conditional, systematic mutation set, elevated temperature (37°C), high confidence candidate PMID:23962978; null, systematic mutation set, elevated temperature (37°C), high confidence candidate PMID:23962978
- RCI50 (Rci50p): null, systematic mutation set PMID:23962978
- RGR1 (Rgr1p): conditional, systematic mutation set, elevated temperature (37°C) PMID:23962978
- RHO5 (Rho family GTPase RHO5): null, systematic mutation set PMID:23962978
- ROX3 (Rox3p): conditional, systematic mutation set, elevated temperature (37°C), high confidence candidate PMID:23962978
- RPL14B (60S ribosomal protein eL14 RPL14B): null, classical genetics, nucleolar enlargement PMID:32973112
- RPL15B (60S ribosomal protein eL15 RPL15B): null, classical genetics, nucleolar enlargement PMID:32973112
- RPL18B (60S ribosomal protein eL18 RPL18B): null, classical genetics, nucleolar enlargement PMID:32973112
- RPL1A (60S ribosomal protein uL1 RPL1A): null, classical genetics, nucleolar enlargement PMID:32973112
- RPL22A (60S ribosomal protein eL22 RPL22A): null, systematic mutation set PMID:23962978
- RPL31B (60S ribosomal protein eL31 RPL31B): null, classical genetics, nucleolar enlargement PMID:32973112
- RPL34A (60S ribosomal protein eL34 RPL34A): null, systematic mutation set PMID:23962978
- RPL6A (60S ribosomal protein eL6 RPL6A): null, classical genetics, nucleolar enlargement PMID:32973112
- RPL8A (60S ribosomal protein eL8 RPL8A): null, classical genetics, nucleolar enlargement PMID:32973112
- RPS25A (40S ribosomal protein eS25 RPS25A): null, systematic mutation set PMID:23962978
- RSA3 (Rsa3p): null, classical genetics, nucleolar enlargement PMID:32973112
- RSC2 (Rsc2p): null, systematic mutation set PMID:23962978
- RSP5 (NEDD4 family E3 ubiquitin-protein ligase): conditional, systematic mutation set, elevated temperature (37°C), high confidence candidate PMID:23962978
- RVS161 (amphiphysin-like protein RVS161): null, systematic mutation set PMID:23962978
- SFH5 (Sfh5p): null, systematic mutation set PMID:23962978
- SFI1 (Sfi1p): null, systematic mutation set, elevated temperature (37°C), high confidence candidate PMID:23962978
- SFL1 (Sfl1p): null, systematic mutation set PMID:23962978
- SLF1 (Slf1p): null, classical genetics, nucleolar enlargement PMID:32973112
- SLK19 (Slk19p): null, classical genetics, nucleolar enlargement PMID:32973112
- SLN1 (histidine kinase): conditional, systematic mutation set, elevated temperature (37°C), high confidence candidate PMID:23962978
- SMC2 (condensin subunit SMC2): conditional, systematic mutation set, elevated temperature (37°C) PMID:23962978
- SMC4 (condensin subunit SMC4): conditional, systematic mutation set, elevated temperature (37°C) PMID:23962978
- SPC25 (kinetochore-associated Ndc80 complex subunit SPC25): conditional, systematic mutation set, elevated temperature (37°C) PMID:23962978
- SPC29 (Spc29p): conditional, systematic mutation set, elevated temperature (37°C) PMID:23962978
- SPC34 (Spc34p): conditional, systematic mutation set, elevated temperature (37°C) PMID:23962978
- SPC42 (Spc42p): null, systematic mutation set, elevated temperature (37°C), high confidence candidate PMID:23962978
- SPO12 (Spo12p): null, classical genetics, nucleolar enlargement PMID:32973112
- SPT5 (transcription elongation factor SPT5): conditional, systematic mutation set, elevated temperature (37°C) PMID:23962978
- SRC1 (Src1p): null, classical genetics, increased nucleolar volume relative to wt PMID:32973112
- STH1 (RSC chromatin remodeling complex ATPase subunit STH1): conditional, systematic mutation set, elevated temperature (37°C), high confidence candidate PMID:23962978
- STU1 (Stu1p): conditional, systematic mutation set, elevated temperature (37°C), high confidence candidate PMID:23962978
- STU2 (Stu2p): null, systematic mutation set, elevated temperature (37°C), high confidence candidate PMID:23962978
- SWC4 (Swc4p): conditional, systematic mutation set, elevated temperature (37°C), high confidence candidate PMID:23962978
- TFB3 (TFIIH/NER complex subunit TFB3): conditional, systematic mutation set, elevated temperature (37°C) PMID:23962978
- TRI1 (Tri1p): null, classical genetics, nucleolar enlargement PMID:32973112
- TUB4 (gamma-tubulin): conditional, systematic mutation set, elevated temperature (37°C) PMID:23962978
- UBA1 (E1 ubiquitin-activating protein UBA1): conditional, systematic mutation set, elevated temperature (37°C) PMID:23962978
- UBC8 (E2 ubiquitin-conjugating protein UBC8): null, systematic mutation set PMID:23962978
- UBX2 (Ubx2p): null, systematic mutation set PMID:23962978
- UME6 (DNA-binding transcriptional regulator UME6): null, systematic mutation set PMID:23962978
- USV1 (Usv1p): null, systematic mutation set PMID:23962978
- XRN1 (chromatin-binding exonuclease XRN1): null, systematic mutation set PMID:23962978
- YBL028C (ribosome biogenesis protein): null, classical genetics, nucleolar enlargement PMID:32973112
- YCS4 (condensin subunit YCS4): conditional, systematic mutation set, elevated temperature (37°C) PMID:23962978
- YEF3 (translation elongation factor EF-3): conditional, systematic mutation set, elevated temperature (37°C) PMID:23962978
- YEN1 (crossover junction endodeoxyribonuclease): null, systematic mutation set PMID:23962978
- YGL230C (uncharacterized protein): null, systematic mutation set PMID:23962978
- YJL070C (metallo-dependent hydrolase superfamily protein): null, systematic mutation set PMID:23962978
- YPL150W (non-specific serine/threonine protein kinase): null, systematic mutation set PMID:23962978
- YRA2 (Yra2p): null, systematic mutation set PMID:23962978

Further genes annotated to more specific terms (1):
MAF1
